POLR2M (Homo sapiens): relations recorded in curated interaction databases

POLR2M interacts with ACTR3 (BioGRID) [PMID 34079125]; AHSP (IntAct/BioGRID/HPRD) [PMID 16169070]; AMD1 (IntAct/BioGRID) [PMID 26186194, 28514442, 33961781]; AMOTL1 (HPRD) [PMID 16055720]; ANKHD1 (BioGRID/HPRD) [PMID 16169070]; APOD (IntAct/BioGRID/HPRD) [PMID 16169070]; ARID1A (HPRD) [PMID 16055720]; ARMC5 (BioGRID) [PMID 33961781]; ASB6 (IntAct/BioGRID) [PMID 28514442, 33961781]; BIN1 (IntAct/BioGRID) [PMID 26186194, 28514442, 33961781]; BRCA1 (BioGRID) [PMID 22990118]; CAD (HPRD) [PMID 16055720]; CBL (BioGRID) [PMID 36470425]; CCDC68 (BioGRID) [PMID 33961781]; CD19 (IntAct/BioGRID) [PMID 26186194, 28514442, 33961781]; CEBPG (IntAct/BioGRID/HPRD) [PMID 16189514]; CEP126 (IntAct/BioGRID/HPRD) [PMID 16169070]; CFDP1 (HPRD) [PMID 16055720]; CHTF18 (HPRD) [PMID 16055720]; COA1 (IntAct/BioGRID) [PMID 26186194, 28514442, 33961781]; CPNE2 (IntAct/BioGRID) [PMID 28514442, 33961781]; CPSF1 (HPRD) [PMID 16055720]; CPSF6 (HPRD) [PMID 16055720]; CRCP (BioGRID) [PMID 24981860]; CTDP1 (BioGRID) [PMID 33961781].
POLR2M interacts with DAPK1 (IntAct/BioGRID) [PMID 29513927]; DDX3X (HPRD) [PMID 16055720]; DGKZ (IntAct/BioGRID/HPRD) [PMID 16169070]; DHX30 (HPRD) [PMID 16055720]; DIAPH1 (HPRD) [PMID 16055720]; DNAAF10 (BioGRID) [PMID 24981860, 28561026]; DXO (IntAct/BioGRID) [PMID 28514442, 33961781]; EPRS1 (HPRD) [PMID 16055720]; FAM168A (BioGRID) [PMID 33961781]; FEM1A (BioGRID) [PMID 33961781]; FTL (IntAct/BioGRID) [PMID 26186194, 28514442]; GPN1 (IntAct/BioGRID) [PMID 24981860, 26186194, 28514442, 33961781]; GPN2 (IntAct/BioGRID) [PMID 26186194, 28514442, 33961781]; GPN3 (IntAct/BioGRID) [PMID 24981860, 26186194, 28514442, 33961781]; HIGD1B (IntAct/BioGRID/HPRD) [PMID 16169070]; HNRNPK (HPRD) [PMID 16055720]; HNRNPL (HPRD) [PMID 16055720]; HNRNPU (HPRD) [PMID 16055720]; HSPA1A (BioGRID) [PMID 33961781]; HSPA1B (BioGRID) [PMID 33961781]; HSPA2 (BioGRID) [PMID 33961781]; HSPA7 (BioGRID) [PMID 33961781]; HSPA8 (BioGRID) [PMID 33961781]; INPPL1 (IntAct/BioGRID) [PMID 26186194, 28514442, 33961781]; KLHL13 (BioGRID) [PMID 33961781].
POLR2M interacts with KLHL26 (IntAct/BioGRID) [PMID 26186194, 28514442, 33961781]; LRRK1 (IntAct/BioGRID) [PMID 24947832, 29513927]; LRRK2 (IntAct/BioGRID) [PMID 29513927]; MCAT (BioGRID) [PMID 26186194]; MED1 (IntAct/BioGRID) [PMID 24981860]; MED10 (IntAct/BioGRID) [PMID 24981860]; MED14 (IntAct/BioGRID) [PMID 24981860]; MED17 (IntAct/BioGRID) [PMID 24981860]; MED19 (IntAct/BioGRID) [PMID 24981860]; MED20 (IntAct/BioGRID) [PMID 24981860]; MED21 (IntAct/BioGRID) [PMID 24981860, 28514442]; MED22 (BioGRID) [PMID 24981860]; MED26 (IntAct/BioGRID) [PMID 15175163, 24981860]; MED27 (IntAct/BioGRID) [PMID 24981860]; MED28 (IntAct/BioGRID) [PMID 24981860, 33961781]; MED30 (IntAct/BioGRID) [PMID 24981860]; MED4 (IntAct/BioGRID) [PMID 24981860]; MED6 (IntAct/BioGRID) [PMID 24981860]; MED7 (IntAct/BioGRID) [PMID 24981860]; MED8 (IntAct/BioGRID) [PMID 24981860]; MED9 (BioGRID) [PMID 24981860]; MYC (BioGRID) [PMID 35013218]; MYCN (BioGRID) [PMID 35013218]; MYO3A (IntAct/BioGRID/HPRD) [PMID 16169070]; MYO9A (IntAct/BioGRID/HPRD) [PMID 16169070].
POLR2M interacts with NEDD4 (BioGRID/HPRD) [PMID 16055720]; NEURL4 (IntAct) [PMID 29426014]; NUDT21 (HPRD) [PMID 16055720]; PDRG1 (BioGRID) [PMID 24981860, 33961781]; PFDN2 (BioGRID) [PMID 24981860]; PHRF1 (BioGRID) [PMID 32460013]; PIH1D1 (IntAct/BioGRID) [PMID 24656813, 24981860, 26186194, 28514442, 33961781]; POLR1A (BioGRID) [PMID 24981860]; POLR1B (BioGRID) [PMID 24981860]; POLR1C (BioGRID) [PMID 24981860]; POLR1D (BioGRID) [PMID 24981860]; POLR1E (BioGRID) [PMID 24981860]; POLR1G (BioGRID) [PMID 24981860]; POLR1H (BioGRID) [PMID 24981860]; POLR2A (IntAct/BioGRID/HPRD) [PMID 16055720, 24981860, 26186194, 28514442, 33961781]; POLR2B (IntAct/BioGRID/HPRD) [PMID 16055720, 24981860, 26186194, 28514442, 33961781]; POLR2C (IntAct/BioGRID/HPRD) [PMID 16055720, 24981860, 26186194, 28514442, 33961781, 34079125]; POLR2D (IntAct/BioGRID) [PMID 24981860, 26186194, 28514442, 33961781]; POLR2E (IntAct/BioGRID/HPRD) [PMID 16055720, 24981860, 26186194, 28514442, 33961781]; POLR2F (IntAct/BioGRID) [PMID 24981860, 26186194, 28514442, 33961781]; POLR2G (IntAct/BioGRID) [PMID 24981860, 26186194, 26496610, 28514442, 33961781]; POLR2H (IntAct/BioGRID) [PMID 24981860, 33961781]; POLR2I (IntAct/BioGRID) [PMID 24981860, 26186194, 28514442, 33961781]; POLR2J (IntAct/BioGRID) [PMID 24981860, 26186194, 28514442, 33961781]; POLR2J2 (BioGRID) [PMID 33961781].
POLR2M interacts with POLR2J3 (BioGRID) [PMID 33961781]; POLR2K (BioGRID) [PMID 24981860, 33961781]; POLR2L (IntAct/BioGRID) [PMID 24981860, 26186194, 28514442, 33961781]; POLR3A (BioGRID/HPRD) [PMID 16055720, 24981860]; POLR3B (BioGRID) [PMID 24981860]; POLR3D (BioGRID) [PMID 24981860]; POLR3E (BioGRID) [PMID 24981860]; POLR3H (BioGRID) [PMID 24981860]; POLR3K (BioGRID) [PMID 24981860]; PRKN (BioGRID) [PMID 35256949]; PRNP (BioGRID) [PMID 36543142]; PRPF8 (HPRD) [PMID 16055720]; PSMC2 (IntAct/BioGRID/HPRD) [PMID 16169070]; RAMP1 (BioGRID) [PMID 33961781]; RAPGEF2 (HPRD) [PMID 16055720]; RBM4B (IntAct/BioGRID/HPRD) [PMID 16169070]; RECQL5 (IntAct/BioGRID) [PMID 24981860, 26186194, 28514442, 33961781]; RNGTT (IntAct/BioGRID) [PMID 24981860]; RPAP1 (IntAct/BioGRID) [PMID 24981860, 26186194, 28514442, 33961781]; RPAP2 (IntAct/BioGRID/HPRD) [PMID 16055720, 24981860, 26186194, 28514442, 33961781]; RPAP3 (BioGRID/HPRD) [PMID 16055720, 24981860]; RPGRIP1L (BioGRID) [PMID 26638075]; RPL7A (IntAct/BioGRID/HPRD) [PMID 16169070]; RPRD1A (IntAct/BioGRID) [PMID 24981860, 26186194, 28514442, 33961781]; RPRD1B (IntAct/BioGRID) [PMID 24981860, 26186194, 28514442, 33961781].
POLR2M interacts with RPRD2 (IntAct/BioGRID) [PMID 24981860, 33961781]; RPS3A (HPRD) [PMID 16055720]; S100A2 (BioGRID) [PMID 33961781]; SCAF1 (IntAct/BioGRID) [PMID 24981860]; SCAF4 (IntAct/BioGRID) [PMID 24981860]; SCMH1 (IntAct/BioGRID/HPRD) [PMID 16169070]; SDC3 (BioGRID) [PMID 33961781]; SIVA1 (IntAct/HPRD) [PMID 16169070]; SMARCC1 (HPRD) [PMID 16055720]; SPRR1B (IntAct/BioGRID) [PMID 24981860]; SRSF7 (HPRD) [PMID 16055720]; SSNA1 (IntAct/BioGRID) [PMID 26186194, 28514442, 33961781]; STK26 (IntAct) [PMID 16169070]; SUPT6H (IntAct/BioGRID) [PMID 24981860, 26186194, 28514442, 33961781]; SYCE1 (BioGRID) [PMID 33961781]; THAP1 (IntAct/BioGRID/HPRD) [PMID 16189514]; THRAP3 (HPRD) [PMID 16055720]; UBR2 (BioGRID) [PMID 26186194]; UQCRQ (IntAct/BioGRID/HPRD) [PMID 16169070]; URI1 (BioGRID/HPRD) [PMID 16055720, 24981860]; USP47 (IntAct/BioGRID) [PMID 26186194, 28514442, 33961781]; UXT (BioGRID) [PMID 24981860]; WBP2 (HPRD) [PMID 16055720]; WDR89 (IntAct/BioGRID/HPRD) [PMID 16169070]; WWP1 (BioGRID) [PMID 33961781].
POLR2M interacts with WWP2 (BioGRID) [PMID 25071155, 31048545, 33961781]; XPO1 (BioGRID) [PMID 26673895]; YBX1 (HPRD) [PMID 16055720]; ZNF410 (IntAct/BioGRID/HPRD) [PMID 16169070]; ZNHIT2 (BioGRID) [PMID 28561026]; ZRANB1 (BioGRID) [PMID 35944360].
POLR2M is affected by magnesium(2+) (IntAct) [PMID 14681455, 16769904, 30190596]; zinc(2+) (IntAct) [PMID 14681455, 16769904, 30190596].
POLR2M is in a complex with POLR2A (IntAct) [PMID 14681455, 16769904, 30190596]; POLR2B (IntAct) [PMID 14681455, 16769904, 30190596]; POLR2C (IntAct) [PMID 14681455, 16769904, 30190596]; POLR2D (IntAct) [PMID 14681455, 16769904, 30190596]; POLR2E (IntAct) [PMID 14681455, 16769904, 30190596]; POLR2F (IntAct) [PMID 14681455, 16769904, 30190596]; POLR2G (IntAct) [PMID 14681455, 16769904, 30190596]; POLR2H (IntAct) [PMID 14681455, 16769904, 30190596]; POLR2I (IntAct) [PMID 14681455, 16769904, 30190596]; POLR2J (IntAct) [PMID 14681455, 16769904, 30190596]; POLR2K (IntAct) [PMID 14681455, 16769904, 30190596]; POLR2L (IntAct) [PMID 14681455, 16769904, 30190596].